microRNA set: XXbac-BPG300A18.13
Species: Homo sapiens
Database: miEAA, NPInter mature

microRNAs (1):
- hsa-miR-106a-3p
